# positive regulation of neurofibrillary tangle assembly

Organism: Rattus norvegicus
Source: Gene Ontology annotations
Aspect: biological process
Evidence codes: ISO sequence orthology; ISS sequence or structural similarity

Any process that activates or increases the frequency, rate or extent of neurofibrillary tangle assembly.

Genes annotated directly (2):
- Clu (clusterin): involved in, ISS; ISO
- Apoe (apolipoprotein E): involved in, ISO

Identifier: GO:1902998
Synonyms: positive regulation of neurofibrillary tangle formation; up regulation of neurofibrillary tangle assembly; up regulation of neurofibrillary tangle formation; up-regulation of neurofibrillary tangle assembly; up-regulation of neurofibrillary tangle formation; upregulation of neurofibrillary tangle assembly
Parent terms: is a positive regulation of inclusion body assembly; is a regulation of neurofibrillary tangle assembly
Regulates: positively regulates neurofibrillary tangle assembly
